Organism: Homo sapiens
Source: Enrichr library Pfam InterPro Domains
Set type: genes whose proteins contain a domain or belong to a family
Resource: ftp://ftp.ebi.ac.uk/pub/databases/interpro/

Genes (197):
ADNP, ALX1, ALX4, ARGFX, ARX, BARHL1, BARHL2, BARX1, BSX, CDX1, CDX2, CDX4, CERS3, CERS5, CERS6, CRX, CUX1, DBX2, DLX1, DLX2, DLX3, DLX4, DLX5, DLX6, DMBX1,
DPRX, DUX1, DUXA, EMX1, EMX2, EN2, ESX1, EVX1, EVX2, GBX1, GBX2, GSC, GSC2, GSX1, GSX2, HDX, HESX1, HHEX, HLX, HMBOX1, HMX2, HMX3, HNF1A, HNF1B, HOMEZ,
HOPX, HOXA1, HOXA10, HOXA11, HOXA13, HOXA2, HOXA3, HOXA4, HOXA5, HOXA6, HOXA7, HOXA9, HOXB1, HOXB13, HOXB2, HOXB4, HOXB5, HOXB6, HOXB8, HOXB9, HOXC10, HOXC11, HOXC12, HOXC13, HOXC4,
HOXC5, HOXC6, HOXC8, HOXC9, HOXD1, HOXD10, HOXD3, HOXD4, HOXD8, HOXD9, IPR001356, IRX1, IRX2, IRX3, IRX4, IRX5, IRX6, ISL1, ISL2, ISX, LBX1, LBX2, LHX1, LHX2, LHX3,
LHX4, LHX5, LHX6, LHX8, LHX9, LMX1A, MEIS1, MEIS2, MEIS3, MEOX1, MEOX2, MIXL1, MKX, MSX1, MSX2, NANOG, NKX2-1, NKX2-2, NKX2-3, NKX2-4, NKX2-5, NKX2-8, NKX3-1, NKX3-2, NKX6-2,
NKX6-3, ONECUT1, ONECUT2, ONECUT3, OTP, OTX1, OTX2, PAX3, PAX4, PAX6, PAX7, PBX1, PBX2, PBX3, PBX4, PDX1, PHOX2A, PHOX2B, PITX1, PITX2, PITX3, PKNOX1, PKNOX2, POU1F1, POU2F1,
POU2F2, POU2F3, POU3F2, POU3F3, POU3F4, POU4F1, POU4F2, POU4F3, POU5F1, POU5F2, POU6F2, PROP1, PRRX1, PRRX2, RAX, RAX2, RHOXF1, RHOXF2, RHOXF2B, SATB1, SATB2, SHOX, SHOX2, SIX1, SIX3,
SIX6, TGIF1, TGIF2, TGIF2LX, TGIF2LY, TLX1, TLX2, TLX3, TSHZ1, TSHZ2, TSHZ3, UNCX, VAX1, VAX2, VENTX, VSX1, VSX2, ZFHX3, ZFHX4, ZHX1, ZHX2, ZHX3

Set: Homeobox
